# glomus cell, large intestine

Organism: Homo sapiens
Source: Human Reference Atlas ASCT+B tables
Organ: large intestine

Gene markers (2):
actin alpha 2, smooth muscle, dopamine receptor D2

Protein markers (2):
dopamine receptor D2, actin alpha 2, smooth muscle

Located in: vessel
